Organism: Rattus norvegicus
Source: miEAA, GO Annotations indirect mature

microRNAs (2):
- rno-miR-34a-5p
- rno-miR-16-5p

microRNA set: DNA replication initiation (GO:0006270)
